Organism: Homo sapiens
Source: Harmonizome dataset ChEA Transcription Factor Targets
Set type: transcription factor
Association: target gene-transcription factor associations from low-throughput or high-throughput transcription factor functional studies
Measurement: association by data aggregation

Genes (3519):
AAAS AAK1 AAMDC AARS1 ABCA17P ABCA3 ABCB10 ABCB9 ABCC4 ABCD3 ABHD13 ABHD17C ABHD2 ABHD4 ABI1 ABRAXAS2 ABTB2 ABTB3 ACAD8 ACADM ACAT1 ACBD5 ACBD6 ACBD7 ACD
ACER3 ACIN1 ACOT4 ACOT7 ACOX1 ACP1 ACP2 ACSF3 ACTA2 ACTN3 ACTN4 ACTR1A ACTR6 ACYP1 ADAM10 ADAM12 ADAM15 ADAM8 ADARB2 ADAT1 ADCK1 ADCY9 ADD3 ADGRB2 ADGRL2
ADIPOR1 ADK ADM ADO ADORA2B ADPGK ADPRM ADPRS ADRB1 ADSS2 AEN AFG1L AFG2B AFG3L1P AGL AGO1 AGO3 AGTRAP AHCYL1 AHDC1 AHI1 AHNAK AIDA AIFM2 AIP
AIRIM AK2 AK7 AKAP10 AKAP11 AKAP13 AKAP5 AKIP1 AKIRIN1 AKIRIN2 AKR1A1 AKR1B1 AKR7A2 AKTIP ALDH18A1 ALDH2 ALDH3A2 ALDOA ALG10 ALG10B ALG11 ALG5 ALG6 ALG8 ALG9
ALKBH5 ALKBH8 ALOX5 ALOXE3 AMD1 AMDHD1 AMDHD2 AMER2 AMFR AMN AMN1 ANAPC15 ANAPC16 ANAPC5 ANG ANGEL1 ANGEL2 ANGPTL5 ANKFY1 ANKH ANKLE2 ANKRD10 ANKRD13A ANKRD13C ANKRD13C-DT
ANKRD13D ANKRD16 ANKRD26 ANKRD49 ANKRD52 ANKS3 ANLN ANO6 ANP32A ANP32E ANTKMT ANXA2 AP2A1 AP2A2 AP2S1 AP3S2 AP4B1 AP4E1 AP5M1 APAF1 APBB1IP APEX1 APH1A API5 APIP
APLP2 APOA1 APOLD1 APRT AQP11 AQP6 ARAP2 ARF1 ARF6 ARFGAP2 ARG2 ARGLU1 ARHGAP11A ARHGAP11B ARHGAP17 ARHGAP19 ARHGAP21 ARHGAP5 ARHGAP9 ARHGEF11 ARHGEF12 ARHGEF17 ARHGEF7 ARID1A ARID2
ARID3B ARID5B ARIH1 ARL1 ARL14EP ARL15 ARL2 ARL2BP ARL3 ARL5B ARL6 ARL6IP1 ARL6IP4 ARL6IP6 ARNT2 ARPC2 ARPC5 ARPP19 ARPP21 ARRB1 ARRB2 ARV1 ASAH2B ASB16-AS1 ASCC1
ASCL1 ASCL2 ASF1B ASIC1 ASPHD1 ASPM ASRGL1 ATAD2 ATAD3A ATAD3B ATAD5 ATE1 ATF1 ATF6 ATF7IP ATG101 ATG13 ATG16L2 ATG2A ATG2B ATG3 ATG4C ATL1 ATL3 ATM
ATOH7 ATOSA ATP10A ATP11A ATP13A2 ATP1A1 ATP1A1-AS1 ATP1B1 ATP23 ATP2A1 ATP2A2 ATP2A3 ATP2B4 ATP5F1B ATP5F1C ATP5IF1 ATP5MC1 ATP5MJ ATP6V0A2 ATP6V0B ATP6V0D1 ATP7B ATP8B2 ATP9A ATPAF1
ATPAF2 ATRNL1 ATXN2 ATXN2L ATXN7L2 AUNIP AURKAIP1 AURKB AVEN AVPI1 B2M B3GALNT2 B3GALT6 B3GAT3 B3GLCT B3GNT1 B4GALNT1 B4GALT2 BACC1 BAD BAG5 BAIAP3 BAMBI BANP BARD1
BAZ1A BBIP1 BBOF1 BCAR1 BCAR3 BCAR4 BCDIN3D BCKDK BCL10 BCL2L10 BCL7A BCL7C BET1L BICD1 BICDL1 BIRC2 BIRC3 BIRC5 BIVM BLM BLNK BLOC1S1 BLOC1S2 BLTP2 BMAL1
BMAL2 BMF BMP2K BMP4 BMPR1A BNIP2 BNIP3 BOLA1 BORA BORCS5 BORCS6 BRCA1 BRCA2 BRD2 BRD7 BRD8 BRF1 BRI3BP BRIP1 BRIX1 BRMS1 BROX BTAF1 BTBD1 BTBD10
BTBD6 BTBD7 BTG1 BTRC BUB1 BUB1B BUB3 BUD13 C10orf55 C10orf88 C10orf95 C11orf24 C11ORF48 C11orf58 C11orf68 C11orf71 C11orf87 C12orf57 C12orf60 C14orf119 C14orf93 C15orf40 C16orf86 C1orf115 C1orf122
C1orf159 C1orf174 C1orf21 C1orf216 C1orf35 C1orf50 C1orf52 C1orf56 C1orf74 C1orf94 C1QBP C21orf58 C2CD3 C2CD5 C9orf40 C9orf72 CAB39L CACHD1 CACNA1E CACNB2 CACUL1 CACYBP CALHM2 CALM1 CALM2
CAMK1D CAMK4 CAMKK1 CAMKK2 CAMLG CAMTA1 CAND1 CAP1 CAPRIN1 CAPRIN2 CAPZA1 CARHSP1 CARMIL3 CARS1 CASP7 CASP8 CASP8AP2 CATSPER2P1 CBFB CBL CBX5 CCAR1 CCDC122 CCDC15 CCDC18
CCDC28A CCDC34 CCDC38 CCDC59 CCDC6 CCDC7 CCDC77 CCDC82 CCDC83 CCDC85B CCDC87 CCDC88C CCDC90B CCDC92 CCDC9B CCNA2 CCNB1 CCNB2 CCND2 CCNDBP1 CCNF CCNG2 CCNJ CCNK CCNL2
CCNT1 CCNT2 CCNY CCP110 CCPG1 CCS CCSAP CCSER2 CCT2 CCT3 CD1B CD1D CD2BP2 CD46 CD55 CD58 CD59 CD63 CD99 CDAN1 CDC123 CDC14A CDC16 CDC20 CDC23
CDC25C CDC42BPB CDC42EP2 CDC42SE1 CDC45 CDC50B CDC6 CDC7 CDC73 CDCA2 CDCA3 CDCA4 CDCA5 CDCA7 CDCA8 CDH5 CDIN1 CDIP1 CDK10 CDK11A CDK11B CDK13 CDK17 CDK19 CDK2
CDK2AP2 CDK4 CDK5RAP2 CDK5RAP3 CDK6 CDKAL1 CDKN1A CDKN1B CDKN1C CDKN2C CDKN2D CDKN3 CDNF CDR2 CDT1 CELF1 CEMP1 CENATAC CENPA CENPF CENPI CENPL CENPM CENPN CENPQ
CENPS CENPT CENPV CENPW CEP126 CEP152 CEP20 CEP290 CEP295 CEP41 CEP44 CEP55 CEP57 CEP76 CEP83 CEP85 CEP97 CEPT1 CERS2 CERS5 CFAP20 CFAP276 CFAP43 CFAP57 CFAP58
CFDP1 CFL1 CFL2 CGRRF1 CH25H CHAC1 CHAMP1 CHAT CHCHD1 CHCHD2 CHCHD3 CHD1 CHD1L CHD4 CHD8 CHD9 CHEK1 CHFR CHID1 CHKA CHM CHMP1A CHMP4A CHMP6 CHORDC1
CHP1 CHPT1 CHRNA5 CHST11 CHST12 CHST6 CHSY1 CHTF18 CHTF8 CHTOP CHUK CIAO2A CIAO3 CIB2 CIC CIDEB CINP CIP2A CIPC CISD1 CIT CITED4 CKAP2 CKAP4 CKAP5
CKB CKLF CKS1B CLCC1 CLCN7 CLCNKB CLEC16A CLIP1 CLK1 CLK3 CLN5 CLN6 CLP1 CLPB CLSPN CLTA CLUH CLYBL CMC2 CMIP CMPK1 CMSS1 CMTM4 CNEP1R1 CNIH1
CNN3 CNNM2 CNOT1 CNOT2 CNOT4 CNPY2 CNST CNTNAP4 CNTROB COA4 COA7 COA8 COCH COG1 COG2 COG4 COG8 COL16A1 COMMD3 COMMD4 COMTD1 COP1 COPB1 COPRS COPS3
COPS7A COQ10A COQ4 COQ6 COQ7 COQ8A COQ8B CORO1B CORO1C CORO7 COTL1 COX10 COX15 COX20 COX4I1 COX5A COX6C COX8A COXFA4L2 CPAP CPEB3 CPNE2 CPNE7 CPNE8 CPSF2
CPSF6 CPT2 CPTP CR1L CRACR2B CRAMP1 CREB3L4 CREBBP CREBZF CREG1 CREM CRIP1 CRK CROCC CRY1 CRYBG1 CRYL1 CSDE1 CSGALNACT2 CSMD2 CSRNP2 CSRP1 CSRP2 CSTF1 CSTF2T
CSTF3 CTBP2 CTC1 CTCF CTDNEP1 CTDSP1 CTDSPL2 CTH CTNS CTPS1 CTSC CTSD CTU2 CUEDC2 CUL3 CUL4A CUL5 CUTC CUX1 CWC15 CWF19L1 CXCR4 CXXC1 CYB561A3 CYB5B
CYB5D1 CYB5R2 CYB5R4 CYBC1 CYLD CYP27B1 CYP2R1 CYP46A1 CZIB DAP3 DAPK2 DARS1 DARS2 DBIL5P DBNDD1 DCAF11 DCAF4 DCAF5 DCAF6 DCAF8 DCDC1 DCLRE1A DCLRE1B DCLRE1C DCP2
DCTN5 DCUN1D2 DCUN1D3 DCUN1D5 DDAH1 DDB1 DDB2 DDHD1 DDI2 DDIAS DDIT4 DDOST DDX10 DDX11 DDX12P DDX17 DDX19A DDX19B DDX20 DDX21 DDX23 DDX24 DDX39A DDX50 DDX51
DDX54 DDX55 DDX59 DDX6 DEAF1 DECR2 DEGS1 DEK DENND10 DENND10P1 DENND1B DENND2B DENND2C DENND5A DENR DEPDC1 DEPDC1B DEPDC4 DERA DERL2 DESI2 DEXI DFFA DGAT2 DHCR24
DHCR7 DHDDS DHODH DHPS DHRS1 DHRS12 DHRS13 DHRS3 DHRS7 DHRS7B DHTKD1 DHX15 DHX38 DHX9 DIABLO DIAPH1 DIAPH3 DICER1 DIPK1A DIS3L DISP3 DLEU1 DLEU2 DLG5 DLGAP5
DLST DLX1 DMAC2L DMAP1 DMTF1 DMXL2 DNA2 DNAAF1 DNAAF2 DNAAF8 DNAH10 DNAH14 DNAH3 DNAI4 DNAJA2 DNAJA3 DNAJB12 DNAJC1 DNAJC11 DNAJC17 DNAJC24 DNAJC3 DNAJC6 DNAJC9 DNER
DNM1L DNMBP DNTTIP2 DOCK7 DOCK9 DPF1 DPF2 DPH5 DPH6 DPP3 DPYD DR1 DRAM1 DRAM2 DRAP1 DRC10 DRC4 DRC8 DRC9 DRG1 DRG2 DROSHA DSCC1 DSN1 DTL
DTWD1 DUSP12 DUSP16 DUSP23 DUSP5 DUT DVL1 DVL2 DYNC1H1 DYNC1I2 DYNC1LI2 DYNLL1 DYNLRB2 DYRK2 DYRK3 E2F2 E2F3 E2F7 E2F8 E4F1 EARS2 EBF3 EBNA1BP2 ECD ECE1
ECHDC1 ECHDC2 ECHS1 ECI1 EDARADD EDC3 EDC4 EDRF1 EEA1 EED EEF1AKMT1 EEF1AKMT2 EEF1G EEF2K EFCAB11 EFCAB14 EFCAB7 EFHD2 EFNB2 EGLN3 EGR2 EHD1 EHD4 EHMT2 EI24
EID1 EID3 EIF2B1 EIF2B2 EIF3A EIF3F EIF3J EIF3M EIF4A2 EIF4B EIF4EBP2 EIF4G2 EIF4G3 EIF5 EIF5A ELAC2 ELAPOR1 ELF2 ELK3 ELK4 ELL3 ELOA ELOB ELOC ELOVL1
ELP5 EMC1 EMC3 EMC6 EMC8 EMC9 EME2 EML1 EML5 EMSY ENAH ENDOD1 ENKD1 ENKUR ENO1 ENO2 ENO3 ENOSF1 ENOX1 ENTPD4 ENTPD7 EP400 EPC1 EPS8 ERAL1
ERC1 ERCC5 ERG28 ERH ERI2 ERI3 ERLIN1 ERMAP ERO1A ERO1B ERP29 ERRFI1 ESCO2 ESD ESPL1 ESPN ESRRA ESYT1 ESYT2 ETFA ETFBKMT ETNK1 ETV3 EVA1B EXD1
EXO1 EXO5 EXOC5 EXOC6 EXOC8 EXOSC1 EXOSC10 EXOSC6 EXOSC8 EXOSC9 EXPH5 F2 FADD FADS1 FADS2 FADS3 FAF1 FAH FAHD1 FAM111A FAM111B FAM149B1 FAM161B FAM168A FAM174B
FAM20B FAM216A FAM219B FAM227B FAM234A FAM24B FAM53B FAM76A FAM76B FAM78B FAM81A FAM89B FAN1 FANCA FANCC FANCD2 FANCF FANCI FANCM FANK1 FAR1 FAS FBH1 FBN1 FBXL13
FBXL14 FBXL15 FBXL17 FBXL19 FBXL19-AS1 FBXL20 FBXL3 FBXL8 FBXL9P FBXO21 FBXO22 FBXO28 FBXO31 FBXO33 FBXO34 FBXO42 FBXO5 FBXO8 FBXW4 FBXW8 FCHSD2 FCSK FDPS FDX1 FDXR
FEM1B FEN1 FERRY3 FGD6 FGF9 FGFBP3 FGFR1OP2 FGGY FGR FH FHIP1B FHIP2A FHOD1 FHOD3 FIBP FICD FIRRM FJX1 FKBP2 FKBP3 FKBP4 FLAD1 FLI1 FLII FLOT2
FLVCR1 FLVCR2 FLYWCH1 FLYWCH2 FMNL3 FNBP1L FNDC3A FNDC5 FNTB FOS FOSB FOSL1 FOXD2 FOXF1 FOXG1 FOXM1 FOXN3 FOXN4 FOXO1 FOXRED1 FRAT1 FRAT2 FRMD8 FSAF1 FSIP1
FTH1 FUBP1 FUOM FUS FUT4 FUT8 FXR2 FYN G2E3 GAB2 GABARAP GABARAPL2 GABPB1 GABPB2 GADD45A GALC GALE GALNS GALNT18 GALNT2 GALNT4 GAN GANAB GAPDH GARS1
GAS2L3 GATC GATD1 GATM GBA1 GBA1LP GBP3 GBP7 GCH1 GCHFR GCLM GCSH GDE1 GDF3 GDI2 GDPD5 GEMIN4 GFER GFI1 GFOD3P GGA2 GID4 GINS2 GINS3 GINS4
GJA3 GLB1L3 GLCE GLG1 GLIPR1L2 GLMN GLOD4 GLRX2 GLRX3 GLRX5 GLS2 GLTP GLTPD2 GLUD1 GLUL GLYR1 GMEB1 GMNN GNAI3 GNB1 GNB5 GNG5 GNL2 GNPAT GNPNAT1
GNPTG GNS GOLGA8B GOLT1B GON4L GON7 GORAB GORASP2 GPAM GPANK1 GPHN GPN2 GPN3 GPR135 GPR137 GPR137C GPR157 GPR158 GPR180 GPR3 GPR68 GPR88 GPS2 GPSM2 GPT2
GRHL3 GRID1 GRIN2A GRK2 GRK5 GRP GSE1 GSK3A GSPT1 GSTO1 GSTO2 GSTP1 GSTZ1 GTF2A1 GTF2F2 GTF2H1 GTF2H3 GTF3A GTF3C5 GTPBP4 GTSE1 GXYLT1 GYPC H1-2 H1-3
H1-5 H2AC11 H2AC14 H2AC16 H2AC20 H2AJ H2AX H2AZ2 H2BC10 H2BC11 H2BC12 H2BC14 H2BC17 H2BC21 H3-3A H3C10 H3C11 H3C2 H3C4 H3C8 H4C1 H4C12 H4C13 H4C2 H4C4
H4C5 H4C8 H6PD HACD2 HACD3 HAGH HAPSTR1 HARBI1 HAS3 HASPIN HAT1 HAUS1 HAUS2 HAUS4 HAUS8 HCFC1R1 HCFC2 HCN3 HDAC1 HDDC3 HDGF HDGFL3 HDIP1 HEATR1 HECTD1
HECTD2 HECTD3 HELLS HENMT1 HERC1 HERPUD1 HES7 HEXA HEXIM1 HEXIM2 HFM1 HHAT HHEX HHIP HIC1 HIF1A HIPK1 HIPK3 HIRA HIRIP3 HLTF HMBS HMG20A HMGB1 HMGB2
HMGN2 HMGN5 HMMR HMOX2 HMX2 HMX3 HNRNPA0 HNRNPA1 HNRNPA1P10 HNRNPA2B1 HNRNPAB HNRNPD HNRNPF HNRNPH3 HNRNPR HNRNPU HNRNPUL1 HNRNPUL2 HOOK3 HOXC4 HOXC5 HOXC6 HOXC8 HP1BP3 HPDL
HPS1 HPS5 HRAS HRK HS2ST1 HS3ST3B1 HSDL1 HSF4 HSP90AA1 HSP90B1 HSPA14 HSPA2 HSPA4L HSPA6 HSPA7 HSPA8 HSPH1 HYLS1 IARS2 IBA57 ICAM3 ICE2 ICMT ID1 ID3
IDE IDH2 IDH3A IDI1 IER5 IFI27L1 IFIT5 IFNLR1 IFT25 IFT38 IFT80 IGF1R IGF2BP3 IGHMBP2 IKBIP IKZF1 IL10RA IL4R ILDR2 ILK IMP3 INAVA INCENP INF2 ING1
ING3 ING4 INKA2 INO80E INPP5A INPP5F INPP5K INSM2 INSRR INTS11 INTS13 INTS14 INTS4 INTS5 INTS6 INTS7 IPMK IPO13 IPO4 IPO5 IPO7 IPO9 IQCC IQCH IQCK
IQGAP3 IRAG2 IRAK3 IRAK4 IREB2 IRF2BP2 IRF2BPL IRF3 IRF7 IRF8 ISCA2 ISCU ISG20L2 ISL2 ISLR2 ITFG1 ITFG2 ITGA11 ITGB3BP ITPK1 ITPKA ITPKB ITPR2 IVNS1ABP JDP2
JKAMP JMJD1C JMJD4 JMJD8 JPT2 JRKL JUN JUNB KANSL2 KARS1 KAT6B KAT7 KAT8 KATNAL1 KATNBL1 KAZALD1 KBTBD4 KBTBD7 KCNA1 KCNA3 KCNAB2 KCNC4 KCNH1 KCNK13 KCNMA1
KCNMB4 KCNQ1OT1 KCTD12 KCTD13 KCTD3 KDM1A KDM2A KDM4D KHDC4 KHDRBS1 KIAA0319L KIAA0513 KIAA0753 KIAA1143 KIF11 KIF14 KIF15 KIF17 KIF18A KIF1B KIF20A KIF20B KIF21A KIF21B KIF23
KIF26B KIF2C KIF4A KIF5A KIF5B KIFAP3 KIFBP KIFC1 KIN KITLG KLC1 KLC2 KLF12 KLF13 KLF5 KLF6 KLHDC1 KLHDC2 KLHDC4 KLHL12 KLHL17 KLHL21 KLHL25 KLHL42 KLLN
KMT2A KMT5A KMT5B KMT5C KNL1 KNOP1 KNSTRN KNTC1 KPNA3 KPNB1 KRABD5 KRAS KRTCAP2 KTN1 KYAT1 KYAT3 L2HGDH L3HYPDH L3MBTL2 LACC1 LAG3 LAMC1 LAMP1 LAMTOR2 LAMTOR5
LARP4 LATS2 LBR LCMT2 LCOR LDAF1 LDB1 LDHA LDHB LDLRAP1 LEF1 LEMD3 LEPR LEPROT LETMD1 LGALS3 LGMN LGTN LHPP LHX4 LIAT1 LIG4 LIN52 LIN9 LINC01465
LITAF LIX1L LLPH LMAN1 LMNB1 LMNTD2 LMO4 LNX2 LOC100130987 LOC100134368 LOC145783 LOC148413 LOC153684 LOC284023 LOC374443 LOC642846 LOC652276 LOC81691 LOH12CR2 LPCAT3 LPGAT1 LPIN1 LRCH1 LRFN4 LRP4
LRP8 LRR1 LRRC1 LRRC20 LRRC27 LRRC40 LRRC41 LRRC42 LRRC47 LRRC49 LRRC56 LRRC57 LRRC8B LRRC8C LRRC8D LRRK1 LRRK2 LRTOMT LSM3 LSM4 LTB4R LTB4R2 LTN1 LTO1 LUC7L
LURAP1 LYPLAL1 LYRM1 LYSET LYSMD4 M6PR MACO1 MAD2L1 MAD2L2 MAGI3 MAGOH MAGOHB MALAT1 MAN1A2 MAN2A2 MAN2C1 MANBA MANEAL MANSC1 MAP2K1 MAP2K5 MAP3K11 MAP3K12 MAP3K6 MAP3K7
MAP3K8 MAP3K9 MAP4K5 MAP6 MAP7D1 MAPDA MAPK1IP1L MAPK6 MAPK7 MAPK8IP3 MAPKAPK2 MAPKAPK5 MAPKAPK5-AS1 MAPKBP1 MARCKSL1 MARF1 MARK3 MASP2 MAST2 MASTL MATR3 MAX MAZ MBD1 MBNL1
MC1R MCAM MCL1 MCM10 MCM3 MCM4 MCM5 MCM8 MCMBP MCOLN3 MDH1 MDM2 MDM4 MDP1 MEAF6 MED4 MED6 MED9 MEF2A MEF2D MEIS2 MESD MESP1 MESP2 METAP2
METRN METTL1 METTL13 METTL15 METTL16 METTL18 METTL25 METTL25B METTL26 METTL3 METTL4 METTL9 MEX3B MEX3C MFAP1 MFN2 MFSD2A MGA MGAT2 MGME1 MGMT MGRN1 MGST3 MIB2 MICOS10
MICU1 MICU2 MIDEAS MIEF2 MIER1 MINDY1 MINDY2 MINK1 MINPP1 MIPEP MIR1915HG MIR22HG MIR507 MIRLET7I MIS12 MIS18BP1 MIXL1 MKI67 MLEC MLH3 MLKL MLLT10 MLLT11 MLLT6 MLST8
MLXIP MMAB MMACHC MMP15 MMS19 MMS22L MMUT MNAT1 MND1 MNMIP1 MNS1 MNT MOAP1 MON1B MORF4L1 MORN1 MOSMO MOV10 MPC2 MPDU1 MPHOSPH6 MPHOSPH8 MPV17 MRE11 MRM3
MRPL11 MRPL16 MRPL17 MRPL20 MRPL21 MRPL23 MRPL37 MRPL42 MRPL43 MRPL46 MRPL51 MRPL57 MRPS11 MRPS21 MRPS34 MRPS35 MRTO4 MSH3 MSH5 MSL2 MSRB1 MSTO1 MSTO2P MT2A MTA1
MTA2 MTBP MTCH2 MTERF2 MTERF3 MTF2 MTFMT MTFR1L MTFR2 MTG1 MTHFD1 MTHFS MTHFSD MTMR10 MTMR6 MTPAP MTR MTREX MTRFR MUC1 MUS81 MUTYH MVD MVK MXI1
MYBBP1A MYC MYCBP MYCL MYEF2 MYF6 MYH10 MYL6 MYL6B MYO1C MYO1E MYO3A MYO5A MYO9A MYOD1 MZT1 N4BP1 N4BP2L1 NAA15 NAA16 NAA25 NAA38 NAA40 NABP2 NADK
NADSYN1 NAE1 NAGPA NANOG NANOS1 NAP1L1 NAP1L4 NASP NAV2 NAXE NBPF1 NBPF3 NCAM1 NCAPD2 NCAPD3 NCAPG2 NCBP3 NCDN NCKAP5L NCLN NCOA4 NCOR1 NCR3LG1 NDC1 NDC80
NDE1 NDEL1 NDFIP2 NDST2 NDUFA12 NDUFA5 NDUFAF1 NDUFB1 NDUFB10 NDUFB3 NDUFC2 NDUFS3 NDUFV1 NECAP2 NECTIN1 NEDD1 NEDD4 NEGR1 NEK1 NEK2 NEK3 NEK8 NEK9 NEMP1 NENF
NET1 NETO2 NEU1 NEURL1 NEUROG3 NFAT5 NFATC2IP NFE2L1 NFE2L2 NFKB2 NFKBIA NFYB NFYC NGB NGDN NGRN NHLRC2 NHLRC3 NIBAN1 NID1 NIF3L1 NIN NIP7 NIPA1 NIPA2
NIT1 NKAPD1 NLN NLRC5 NLRP10 NLRP14 NLRP6 NMB NME3 NMRAL1 NNT NOB1 NOC2L NOC3L NOC4L NOL8 NOL9 NOLC1 NONO NOP58 NOP9 NOTCH2NLA NPAT NPC2 NPHP4
NPM1 NQO1 NR1H3 NR2C1 NR2F2 NRAS NRBF2 NRGN NRXN2 NRXN3 NSD1 NSD3 NSL1 NSMCE3 NSMCE4A NSUN6 NT5C2 NT5M NTAN1 NTHL1 NTN3 NTRK1 NUBP1 NUBP2 NUCB2
NUCKS1 NUDC NUDT15 NUDT16L1 NUDT17 NUDT2 NUDT21 NUDT22 NUDT4 NUDT4B NUDT7 NUDT8 NUF2 NUMA1 NUMB NUP107 NUP133 NUP153 NUP155 NUP160 NUP205 NUP35 NUP37 NUP58 NUP85
NUP88 NUP93 NUP98 NUSAP1 NUTF2 NVL NXF1 NXN NXPH4 OAS3 OAZ2 OBI1 OCA2 ODF2L ODR4 OGA OGDHL OGFOD2 OGT OIP5 OLFML2B OPN3 OPTN OR2L13 ORAI1
ORC1 ORC6 ORMDL2 OSBP OSBPL8 OSBPL9 OSCP1 OSGEP OTUB2 OTUD3 OTUD6B OTUD7B OVCA2 OXA1L P2RX4 P3H1 PA2G4 PAAF1 PABPC3 PABPC4 PABPN1 PACS1 PACS2 PAFAH1B1 PAFAH1B2
PAGR1 PAK6 PALB2 PALMD PALS1 PAM16 PAN2 PANK1 PANK2 PANK4 PANX1 PAPOLA PAQR4 PAQR8 PARD6A PARK7 PARN PARP1 PARP16 PARP2 PARP4 PARP6 PARPBP PARS2 PATL1
PAWR PAX5 PAX6 PBK PBLD PC PCBP2 PCCA PCGF5 PCGF6 PCID2 PCK2 PCLAF PCNA PCNX1 PCNX2 PCNX4 PCOTH PCP4L1 PCSK7 PDCD7 PDE1B PDE4DIP PDE8A PDF
PDHX PDIA3 PDIK1L PDLIM1 PDS5A PDS5B PDSS1 PDXDC1 PDZD7 PDZD8 PEBP1 PELI2 PELP1 PER1 PEX10 PEX13 PEX19 PFAS PFDN2 PFDN5 PFDN6 PFKFB3 PFKP PFN1 PGAM1
PGAM5 PGAP6 PGBD2 PGD PGGT1B PGM1 PGM2L1 PGP PGRMC1 PHAF1 PHETA1 PHF12 PHF13 PHF21A PHF23 PHF5A PHIP PHKB PHKG2 PHLDA1 PHLDA2 PHLDA3 PHRF1 PHTF1 PHYH
PI4K2A PIAS1 PIAS3 PIDD1 PIF1 PIGC PIGH PIGK PIGL PIGV PIH1D2 PIK3AP1 PIK3CD PIK3R3 PIM1 PIMREG PINK1 PIP4K2C PIP4P1 PIP5K1A PITHD1 PITRM1 PJA2 PKM PKMYT1
PKN2 PLA2G15 PLAU PLCB3 PLCG2 PLD2 PLEKHA1 PLEKHA8P1 PLEKHH1 PLEKHH3 PLEKHO1 PLK1 PLK3 PLK4 PLLP PLOD1 PLPP3 PLSCR3 PLXDC1 PLXNA2 PLXNC1 PM20D2 PMAIP1 PMEL PMF1
PMVK PNKP PNMA1 PNN PNP PNPLA8 PNPO PNRC2 POC1B POFUT4 POGK POGLUT2 POGZ POLA1 POLA2 POLD3 POLDIP2 POLE POLE2 POLG POLK POLQ POLR1D POLR1E POLR1G
POLR2A POLR2C POLR2H POLR2K POLR2L POLR2M POLR3C POLR3E POLR3K POMP POMT2 POU2AF1 POU2F1 POU2F3 POU3F1 POU4F1 POU6F1 PPA1 PPCDC PPCS PPFIA1 PPFIBP2 PPIB PPIF PPIG
PPIH PPIL3 PPM1A PPM1B PPM1D PPM1H PPME1 PPP1CA PPP1R12A PPP1R12B PPP1R8 PPP2R1B PPP2R3C PPP2R5A PPP2R5C PPP2R5E PPP3CB PPP3R1 PPP4R3A PPP6R3 PPRC1 PPT1 PPTC7 PPWD1 PRC1
PRCP PRDM10 PRDM10-DT PRDM16 PRDM2 PRDM4 PRDX1 PRDX5 PRDX6 PRH1 PRIM1 PRIM2 PRKAB1 PRKAB2 PRKACB PRKAG1 PRKCH PRKCQ PRKCSH PRKCZ PRKD1 PRM3 PRMT2IP PRMT3 PRMT6
PRMT7 PROCA1 PROSER1 PRPF19 PRPF31 PRPF38A PRPF38B PRPF39 PRPF40B PRPF8 PRR11 PRR14 PRR3 PRR4 PRRC2C PRRG4 PRUNE1 PSD PSEN2 PSMA1 PSMA3 PSMA5 PSMA8 PSMB2 PSMC3
PSMC3IP PSMD13 PSMD7 PSMD9 PSME2 PSME3IP1 PSPC1 PSTK PTBP1 PTBP2 PTDSS1 PTDSS2 PTEN PTER PTGER2 PTGER3 PTGER4 PTGES3 PTGR3 PTGS2 PTHLH PTMA PTMS PTP4A2 PTPMT1
PTPN11 PTPN6 PTPN7 PTPN9 PTPRU PTS PUM1 PURG PUS1 PUS7L PUSL1 PXMP2 PYCARD PYCR2 PYGL PYGO2 PYM1 QSER1 R3HCC1L RAB11A RAB11FIP2 RAB11FIP3 RAB1B RAB27A RAB30
RAB34 RAB35 RAB3GAP2 RAB3IP RAB40C RAB4A RAB6A RABEP2 RABGGTA RABIF RACGAP1 RACK1 RAD18 RAD51 RAD51AP1 RAD51C RAD52 RAD54B RAD54L RAD9A RAD9B RAI1 RAN RANBP10 RANGRF
RAP1A RAP1B RAP1BL RAP2A RAP2B RASA3 RASD1 RASGEF1B RASGRP1 RASIP1 RASL11A RASSF3 RASSF4 RASSF5 RASSF7 RASSF8 RAVER1 RAVER2 RB1 RBBP4 RBBP5 RBBP6 RBBP8 RBL1 RBL2
RBM12B RBM14 RBM15 RBM17 RBM25 RBM26 RBM34 RBM4 RBM4B RBM7 RBMS1 RBSN RCBTB1 RCBTB2 RCC1 RCC2 RCCD1 RCE1 RCN2 RCOR3 RDX REC8 RECQL REEP2 REEP3
RELA RELT RER1 RERE RERG RESF1 RFC1 RFC2 RFC3 RFC4 RFC5 RFWD3 RFXAP RGL1 RGMB RGS10 RGS6 RHEBL1 RHNO1 RHOF RHOG RHOH RHOT2 RHOU RHOV
RIC8A RIF1 RIMKLA RIMKLB RIOX1 RITA1 RLF RLIG1 RMDN3 RMI1 RMI2 RMST RNASE4 RNASEH2A RNASEH2B RNASEH2C RNF10 RNF111 RNF115 RNF121 RNF138 RNF141 RNF151 RNF166 RNF167
RNF168 RNF169 RNF187 RNF19B RNF2 RNF213 RNF214 RNF26 RNF31 RNF34 RNF40 RNF5 RNFT2 RNH1 RNLS RNPEP RNPS1 RNU11 RO60 ROGDI RORA RORB RPA1 RPA2 RPAIN
RPAP2 RPAP3 RPL13 RPL21 RPL23A RPL26 RPL27A RPL28 RPL35A RPL36AL RPL4 RPL41 RPLP0 RPLP1 RPLP2 RPP25 RPP30 RPP38 RPP38-DT RPPH1 RPRD2 RPS12 RPS13 RPS15A RPS2
RPS25 RPS27A RPS6KA1 RPS6KA4 RPS6KA5 RPS6KB2 RPS6KC1 RPS8 RPUSD1 RRAGB RRAGC RRM1 RRM2 RRN3 RRP8 RSBN1 RSF1 RSL1D1 RSPRY1 RSRC2 RSRP1 RSU1 RTEL1 RTF1 RTKN2
RTL5 RTN3 RTRAF RTTN RUBCNL RUFY2 RUNX1 RUNX3 RUSC1 RUSC1-AS1 RUSF1 RWDD3 RXYLT1 RYR2 S100A11 S100A13 S1PR1 SAAL1 SAC3D1 SACK1G SAE1 SAMD11 SAMD13 SAMD15 SAMD4A
SAMD8 SAP30 SAP30L SARNP SART1 SART3 SASS6 SAV1 SAXO6 SBF2 SBK1 SC5D SCAF11 SCAMP5 SCARNA13 SCARNA2 SCARNA4 SCCPDH SCMH1 SCN8A SCO1 SCYL2 SCYL3 SDE2 SDF4
SDHAF2 SDHAF3 SDS SEC11A SEC22B SEC61A2 SELENOF SELENOH SELENOS SEMA4B SEMA7A SENP1 SENP3 SENP8 SEPHS1 SEPHS2 SERBP1 SERF2 SERGEF SERINC1 SESN1 SESN3 SET SETD1A SETD1B
SETD3 SETD6 SETDB2 SEZ6L2 SF1 SF3A3 SF3B2 SF3B3 SF3B4 SFN SFPQ SFR1 SFSWAP SFT2D2 SFXN2 SFXN3 SFXN4 SGF29 SGMS1 SGO1 SGO2 SGPP1 SGSM2 SH2B3 SH2D4B
SH3BGRL3 SH3GLB1 SHC1 SHCBP1 SHLD2 SHMT1 SHMT2 SHOC2 SHPK SHQ1 SIAE SIAH1 SIGIRR SIK2 SINHCAF SIPA1 SIRT1 SIRT3 SIVA1 SKA1 SKA3 SKI SKIDA1 SKP2 SLA
SLAIN1 SLBP SLC11A2 SLC12A4 SLC12A6 SLC15A3 SLC15A4 SLC16A1 SLC16A13 SLC1A5 SLC20A1 SLC24A4 SLC25A11 SLC25A15 SLC25A16 SLC25A24 SLC25A28 SLC25A29 SLC25A3 SLC25A33 SLC25A35 SLC26A10P SLC27A3 SLC2A13 SLC2A4
SLC30A1 SLC30A7 SLC35A3 SLC35D1 SLC35E3 SLC35G1 SLC36A4 SLC37A2 SLC38A1 SLC38A2 SLC38A6 SLC39A1 SLC39A13 SLC39A8 SLC39A9 SLC3A2 SLC43A1 SLC43A2 SLC43A3 SLC45A3 SLC46A1 SLC46A3 SLC48A1 SLC50A1 SLC66A1
SLC6A5 SLC71A1 SLC7A1 SLC7A5 SLC7A5P2 SLC7A6 SLC7A6OS SLC7A8 SLC8A3 SLC9A1 SLC9A5 SLC9A6 SLC9D1 SLF2 SLIRP-OT1 SLK SLTM SLX4 SMAD1 SMAD6 SMARCAD1 SMARCC2 SMC1A SMC2 SMC3
SMC4 SMCR8 SMG5 SMG6 SMG7 SMIM12 SMS SMYD4 SNAP23 SNAP25 SNAP47 SNAPIN SNHG1 SNHG10 SNHG12 SNHG28 SNHG29 SNHG9 SNIP1 SNORA14B SNORA16A SNORA3A SNORA44 SNORA52 SNORA64
SNORA78 SNORD127 SNORD18A SNORD19 SNORD2 SNORD25 SNORD26 SNORD27 SNORD28 SNORD42B SNORD46 SNORD48 SNORD49A SNORD49B SNORD55 SNORD59A SNORD60 SNORD68 SNORD72 SNORD9 SNRK SNRNP25 SNRNP40 SNRNP70 SNRPA
SNRPA1 SNRPB SNRPC SNRPF SNRPG SNTB2 SNW1 SNX1 SNX19 SNX22 SNX27 SNX6 SOAT1 SOCS1 SOCS2 SOCS4 SORL1 SORT1 SOX13 SP1 SPA17 SPAG5 SPAG7 SPATA1 SPATA2L
SPATA33 SPATS2 SPC25 SPCS2 SPECC1 SPEN SPEN-AS1 SPG11 SPG21 SPG7 SPINDOC SPNS1 SPPL2A SPRED1 SPRING1 SPRTN SPRYD3 SPRYD4 SPRYD7 SPSB3 SPTSSA SQOR SRCAP SRGAP1 SRM
SRP54 SRP9 SRPRA SRR SRRM1 SRRM2 SRRT SRSF1 SRSF10 SRSF11 SRSF2 SRSF3 SRSF4 SRSF5 SRSF8 SRSF9 SSBP1 SSBP3 SSH1 SSH3 SSR2 SSRP1 SSU72 SSX2IP ST3GAL3
ST3GAL4 ST7L ST8SIA4 ST8SIA6 STAG2 STAM STAMBPL1 STARD10 STIL STIM1 STIM2 STK17A STK24 STK32C STK33 STMN1 STOML1 STRADA STRIP1 STT3A STUB1 STX4 STX6 STXBP5 STYX
SUCLA2 SUCLG1 SUCO SUDS3 SUFU SULT1A1 SUMO1 SUPT16H SUPT4H1 SUSD6 SUV39H1 SUV39H2 SVBP SYDE2 SYNE2 SYNM SYT11 SYT15 SYT7 SYVN1 TACSTD2 TADA1 TAF10 TAF12 TAF1A
TAF3 TAF5 TAF5L TAGLN2 TALDO1 TAOK2 TAOK3 TARBP1 TARBP2 TARS3 TAS1R1 TAS2R13 TATDN3 TAX1BP3 TBC1D10B TBC1D12 TBC1D15 TBC1D25 TBC1D2B TBC1D4 TBCEL TBK1 TBL3 TBX6 TC2N
TCEANC2 TCERG1 TCF12 TCF25 TCHP TCP11L1 TCTN1 TCTN2 TDG TDP1 TDRD1 TDRD3 TDRKH TECPR2 TEDC1 TEDC2 TELO2 TENT2 TENT4B TENT5B TENT5C TERF1 TERF2 TERF2IP TESK2
TET1 TEX2 TEX30 TEX9 TFAM TFAP4 TFB2M TFDP1 TFPT TGDS TGFB1 TGFB3 TGFBR1 TGFBR3 TGIF1 TGOLN2 THAP10 THAP11 THAP12 THAP9 THEM4 THNSL1 THOC1 THOC6 THRAP3
THSD1P1 THYN1 TIA1 TIAL1 TICRR TIGAR TIGD3 TIMELESS TIMM21 TIMM22 TIMM44 TIMM9 TINF2 TIPIN TIPRL TIRAP TJAP1 TJP2 TKFC TLCD1 TLCD3A TLCD4 TLCD5 TLE4 TLL2
TLNRD1 TM2D3 TM6SF1 TM7SF2 TM7SF3 TM9SF1 TM9SF2 TM9SF3 TMBIM4 TMBIM6 TMC4 TMCC2 TMCC3 TMED10 TMED2 TMED3 TMED5 TMED8 TMEM102 TMEM106C TMEM107 TMEM109 TMEM11 TMEM116 TMEM117
TMEM120B TMEM121 TMEM126B TMEM134 TMEM135 TMEM138 TMEM170A TMEM179B TMEM18 TMEM200B TMEM201 TMEM208 TMEM219 TMEM220 TMEM222 TMEM229B TMEM237 TMEM25 TMEM254 TMEM256 TMEM258 TMEM263 TMEM38B TMEM39B TMEM41B
TMEM51 TMEM53 TMEM54 TMEM59 TMEM63A TMEM79 TMEM80 TMEM9 TMEM97 TMEM9B TMOD3 TMPO TMTC2 TMTC3 TMX1 TNFRSF12A TNFRSF14 TNFRSF18 TNFRSF19 TNFRSF1B TNFRSF8 TNFSF11 TNKS TNKS2 TOE1
TOLLIP TOMM20 TOP2A TOP3A TOP6BL TOPORS TOR1AIP1 TOR3A TP53 TP53BP1 TP53BP2 TP73 TPCN1 TPCN2 TPI1 TPM1 TPM3 TPP2 TPR TPRG1L TPRKB TPT1 TPX2 TRA2B TRADD
TRAF3 TRAF4 TRAF6 TRAF7 TRAIP TRAPPC1 TRAPPC2L TRAPPC3 TRAPPC4 TRAPPC6B TRDMT1 TRIAP1 TRIM11 TRIM13 TRIM33 TRIM44 TRIM45 TRIM46 TRIM9 TRIP11 TRIP13 TRIP4 TRMO TRMT112 TRMT13
TRMT5 TRNAU1AP TROAP TRPM7 TRPT1 TRRAP TRUB1 TRUB2 TSACC TSC2 TSC22D1 TSEN15 TSG101 TSKU TSLIG1 TSLIG3B TSNAX TSNAXIP1 TSPAN14 TSPAN15 TSPAN3 TSPAN4 TSR1 TSR3 TSSC4
TSSK3 TTC12 TTC13 TTC17 TTC19 TTC21B TTC22 TTC33 TTC4 TTC9C TTF1 TTF2 TTI1 TTK TTLL10 TTLL5 TTLL7 TUBA1B TUBA1C TUBGCP2 TUBGCP3 TUBGCP4 TUBGCP5 TUFM TULP3
TUT4 TWF1 TWNK TXLNA TXLNG TXNDC11 TXNDC16 TXNDC17 TXNL4B TYMSOS TYSND1 UACA UAP1 UBAC2 UBALD1 UBAP2 UBB UBE2D1 UBE2D3 UBE2G1 UBE2I UBE2J2 UBE2M UBE2N UBE2Q2
UBE2S UBE2T UBE3A UBE4B UBFD1 UBL3 UBL7 UBN1 UBQLN4 UBR4 UBR7 UBTD1 UBXN11 UCHL3 UCHL5 UCK2 UCP2 UEVLD UFC1 UFD1 UGGT2 ULK1 ULK2 ULK3 UMPS
UNC45A UNC79 UNC93B1 UNG UNKL UPF3A UQCC3 UQCRC2 UQCRH URB2 UROD USF1 USP1 USP10 USP12 USP15 USP2 USP21 USP22 USP24 USP28 USP3 USP31 USP33 USP37
USP48 USP49 USP5 USPL1 UTP20 UTP25 UTP4 UVRAG VAMP1 VAMP4 VANGL1 VASH1 VASH2 VAT1L VAV3 VCL VCPKMT VDAC2 VDR VEZT VIM VIRMA VKORC1 VMA12 VPS11
VPS13B VPS13D VPS26A VPS26B VPS29 VPS33A VPS35 VPS36 VPS37B VPS37C VPS45 VPS4A VPS52 VPS9D1 VRK1 VSIR VTA1 VTI1A VTI1B WAC WAPL WARS2 WASHC3 WASHC4 WBP11
WBP4 WDFY2 WDHD1 WDR24 WDR33 WDR37 WDR47 WDR53 WDR59 WDR74 WDR76 WDR89 WDR90 WDTC1 WEE1 WHAMM WIF1 WIPF2 WNK1 WNT1 WNT10B WNT11 WRAP53 WRAP73 WSB1
WWOX WWP2 XKR8 XPNPEP1 XPO1 XPO4 XPOT XRCC2 XRCC3 XRCC4 XRCC6 XRN1 YAF2 YAP1 YARS1 YARS2 YBX1 YBX2 YBX3 YEATS4 YIF1A YLPM1 YME1L1 YPEL3 YRDC
YTHDF2 YWHAB YWHAE YY1 YY1AP1 ZBTB1 ZBTB17 ZBTB25 ZBTB4 ZBTB41 ZBTB42 ZBTB44 ZBTB8A ZC2HC1C ZC3H10 ZC3H12A ZC3H12C ZC3H14 ZC3H18 ZCCHC17 ZCCHC8 ZCWPW1 ZDHHC1 ZDHHC13 ZDHHC16
ZDHHC17 ZDHHC18 ZDHHC24 ZDHHC5 ZDHHC6 ZDHHC7 ZEB1 ZFAND4 ZFAND6 ZFHX3 ZFP1 ZFP3 ZFP36L1 ZFP69 ZFP69B ZFP90 ZFP91 ZFP91-CNTF ZFPL1 ZFYVE19 ZFYVE21 ZFYVE27 ZKSCAN2 ZKSCAN8 ZMYM1
ZMYM2 ZMYM4 ZMYM5 ZMYND11 ZMYND12 ZNF10 ZNF140 ZNF143 ZNF157 ZNF174 ZNF175 ZNF18 ZNF180 ZNF184 ZNF195 ZNF200 ZNF202 ZNF207 ZNF214 ZNF215 ZNF219 ZNF22 ZNF22-AS1 ZNF23 ZNF239
ZNF248 ZNF25 ZNF26 ZNF263 ZNF267 ZNF268 ZNF276 ZNF287 ZNF32 ZNF326 ZNF331 ZNF33A ZNF382 ZNF384 ZNF41 ZNF410 ZNF420 ZNF436 ZNF436-AS1 ZNF480 ZNF500 ZNF511 ZNF518A ZNF566 ZNF583
ZNF593 ZNF594 ZNF598 ZNF605 ZNF624 ZNF644 ZNF646 ZNF664 ZNF668 ZNF669 ZNF670 ZNF672 ZNF678 ZNF684 ZNF687 ZNF688 ZNF689 ZNF691 ZNF692 ZNF695 ZNF697 ZNF710 ZNF747 ZNF75A ZNF764
ZNF768 ZNF770 ZNF785 ZNF821 ZNF839 ZNF84 ZNHIT2 ZNRF1 ZRANB2 ZRANB3 ZSCAN2 ZSCAN29 ZSCAN32 ZSWIM7 ZSWIM8 ZW10 ZWILCH ZWINT ZZZ3

Gene set: E2F4
E2F transcription factor 4, p107/p130-binding. The protein encoded by this gene is a member of the E2F family of transcription factors. The E2F family plays a crucial role in the control of cell cycle and action of tumor suppressor proteins and is also a target of the transforming proteins of small DNA tumor viruses. The E2F proteins contain several evolutionally conserved domains found in most members of the family. These domains include a DNA binding domain, a dimerization domain which determines interaction with the differentiation regulated transcription factor proteins (DP), a transactivation domain enriched in acidic amino acids, and a tumor suppressor protein association domain which is embedded within the transactivation domain. This protein binds to all three of the tumor suppressor proteins pRB, p107 and p130, but with higher affinity to the last two. It plays an important role in the suppression of proliferation-associated genes, and its gene mutation and increased expression may be associated with human cancer. [provided by RefSeq, Jul 2008] (NCBI Entrez Gene Database, 1874)
Link: http://www.ncbi.nlm.nih.gov/gene/1874
